Organism: Homo sapiens
Source: DIANA-TarBase v9

Targets supported by HITS-CLIP (5):
PGRMC1, POU2F1, PTP4A2, STK26, ZSWIM6

microRNA: hsa-miR-548aa
